Transcription factor: ZNF609 (zinc finger protein 609)
Species: Homo sapiens
Database: ChEA3 tissue library, heart
Content: genes co-expressed with the factor in samples of this tissue

Co-expressed genes (300):
CCNT1, DPY19L3, CASC3, ZNF587B, DOCK1, CEP250, MAPK14, GLOD4, POLR3A, UBXN2B, DVL2, CTDSPL2, RNF40, DNAJC9, MCUR1, HDAC1, CEP97, SLC7A2, CELSR2, INO80C, UFD1, KRR1, ZNF655, TKFC, EPRS1,
TUBGCP3, PLD2, FKRP, TNFSF4, HEMK1, DNAJC7, RNF20, WIZ, ALG10B, BTN2A2, AP5B1, UBQLN1, ZNF365, ZNF227, LINS1, PTPRT, LRRC4B, CROCCP3, HELZ, CHMP4C, TRIM61, EEF1A1P29, CASP14, FTH1P20, VDAC1P2,
CTD-2161E19.1, GAPDHS, TBCEL, NME7, DR1, RORB, UBASH3B, CTB-63M22.1, DISP2, MAFG, GABPA, HIRIP3, ASPN, MCM4, STXBP1, MRPL30, LIN37, ATP2B1, SCAP, SSX2IP, STX12, C22orf39, C1orf122, MCM3, TRA2B,
NF1, TUSC3, C2orf92, ARID1B, SHMT2, SLC16A1, MOB1A, SSR4, CHP1, RAB14, FERMT2, CCNL2, HNRNPM, EIF3A, RALB, PLEKHA5, GLO1, SRSF3, MIEF1, HNRNPD, LRIG2, CORO1C, PRRC2B, SNRPE, C19orf47,
FRYL, ARL2, SNF8, CHD8, TCF20, ZFP90, PPP4R2, BAZ1B, ARHGAP32, SMARCC2, SGPL1, MED1, LETMD1, SBF2, CTNND1, HECTD4, PRPF8, NUCKS1, ZBED4, ZNF516, SIMC1, SIN3A, ZNF618, SP1, RAD54L2,
DLG5, PARVA, CCNJ, CKAP5, ACACA, JADE3, MED12, ZNF318, NUP153, TET3, HTT, KDM6A, FAM193A, ZSCAN25, SLC35B4, KIAA0753, IPO9, CAPRIN1, POGK, TTC17, ZMYM3, ZNF134, NPIPA1, NRP2, RFWD3,
ATP6V0A2, TTI1, SMC1A, POLE, SENP1, PRRC2C, HIVEP1, NEO1, WDR27, BRPF3, NFYA, PPP1R10, SAP130, LRIG3, CSNK2A2, SETD2, ZNF532, ZNF473, TTC28, SYNRG, NUP188, CIT, RPL23, NUP50, ARID2,
MEX3A, WASF3, CBX5, BCL9, LPIN2, ZSCAN22, CREB3L2, KDM1A, YEATS2, EZH2, CNOT1, CCDC77, KIF4A, REST, HEATR6, NUP155, CRACD, R3HDM1, CGNL1, SNRNP200, ZNF592, MTOR, DNMT3A, NONO, TNKS,
XPO7, ESPL1, SDK2, DNAH10OS, CRKL, TCF12, ARID1A, SCAF4, RP11-175P13.3, PRR14L, NEMP1, ZNF608, ZSWIM6, HNRNPUL1, BRAP, CTTNBP2, ZBTB39, BIRC2, AADAT, HIC2, CTCF, VCAN, RBFOX2, KIF23, RRP1B,
ZNF93, CAMSAP1, MID1, RNFT2, KIAA1958, ZBTB34, CASP2, HLCS, RNF4, POLR3C, APEX1, SMARCA4, NCBP3, TOPBP1, AMBRA1, SMC3, MAP1B, DDX55, CHD2, SPDL1, TTLL4, HASPIN, RCOR1, MINAR1, CEP72,
GINS1, SEC14L1, ZFHX2, HMGXB4, RFX7, PRKD1, MCM8, ARHGAP19, SFPQ, NINL, PUM1, TLK2, TP53BP1, HUWE1, ZMYM2, RRM2, CSE1L, PAXIP1, CPSF3, MSH5, DCLRE1B, PDCD11, ZDHHC23, VANGL2, GLI3,
AJUBA, STIL, LUZP1, USP22, ANKRD45, ITSN1, NIPBL, PIP5K1A, NSD3, ZNF746, SKA1, URB2, EP400, POM121C, FAM234B, S100PBP, RNF34, MEX3C, KANSL1, TP53BP2, ZNF35, NCAPH, SETDB1, CHEK1, PSTK
